# caveola neck

Organism: Rattus norvegicus
Source: Gene Ontology annotations
Aspect: cellular component
Evidence codes: IEA electronic annotation; ISO sequence orthology

A membrane microdomain that forms a necklace around the bulb (crater) of a caveola. Intramembrane particles are concentrated in this region and cytoskeletal components, including actin, are highly enriched in the area underlying it.

Genes annotated directly (1):
- Lrrk2 (leucine-rich repeat kinase 2): located in, IEA; ISO

Identifier: GO:0099400
Parent terms: is a plasma membrane region; is a membrane microdomain; part of caveola
